# nevirapine

Organism: Homo sapiens
Source: DSigDB
Evidence: approved drug, PubChem bioassay activity

Targets (9):
- CYP1A2 (cytochrome P450 family 1 subfamily A member 2)
- CYP2C9 (cytochrome P450 family 2 subfamily C member 9)
- ABCC2 (ATP binding cassette subfamily C member 2)
- CYP2D6 (cytochrome P450 family 2 subfamily D member 6 (gene/pseudogene))
- CYP2C19 (cytochrome P450 family 2 subfamily C member 19)
- CYP3A4 (cytochrome P450 family 3 subfamily A member 4)
- ABCC1 (ATP binding cassette subfamily C member 1 (ABCC1 blood group))
- ABCC3 (ATP binding cassette subfamily C member 3)
- TDP1 (tyrosyl-DNA phosphodiesterase 1): Potency 6.5131 uM; Potency 8.1995 uM
